Organism: Gallus gallus
Source: miRDB v6.0
Method: targets predicted by MirTarget, scored from 50 to 100; a score above 80 is most likely real

Predicted targets, score 80 to 90 (30):
- ANKS6 (ankyrin repeat and sterile alpha motif domain containing 6)
- ASZ1 (ankyrin repeat, SAM and basic leucine zipper domain containing 1)
- CLEC16A (C-type lectin domain family 16 member A)
- CNTD1 (cyclin N-terminal domain containing 1)
- DDHD1 (DDHD domain containing 1)
- DNER (delta/notch like EGF repeat containing)
- FAM83D (family with sequence similarity 83, member D)
- FOXN4 (forkhead box N4)
- GSK3A (glycogen synthase kinase 3 alpha)
- GTDC1 (glycosyltransferase like domain containing 1)
- ITGA2 (integrin subunit alpha 2)
- MAEA (macrophage erythroblast attacher, E3 ubiquitin ligase)
- MANSC4 (MANSC domain containing 4)
- MEGF11 (multiple EGF like domains 11)
- NAV2 (neuron navigator 2)
- PAPOLB (poly(A) polymerase beta)
- PCSK5 (proprotein convertase subtilisin/kexin type 5)
- PCYT2 (phosphate cytidylyltransferase 2, ethanolamine)
- POU2F1 (POU class 2 homeobox 1)
- RALGPS1 (Ral GEF with PH domain and SH3 binding motif 1)
- RNASEH2B (ribonuclease H2 subunit B)
- SETX (senataxin)
- SPATA17 (spermatogenesis associated 17)
- ST3GAL5 (ST3 beta-galactoside alpha-2,3-sialyltransferase 5)
- STX7 (syntaxin 7)
- TAB2 (TGF-beta activated kinase 1/MAP3K7 binding protein 2)
- TMPRSS3 (transmembrane serine protease 3)
- TOX3 (TOX high mobility group box family member 3)
- TTC39B (tetratricopeptide repeat domain 39B)
- TTR (transthyretin)

Predicted targets, score 90 to 100 (11):
DRAM1 ATP6V1B2 PDCD11 EEA1 MAGI1 CTSL2 CRBN SP4 CMAS SMG1 PRPH2

Transcript models since retired from RefSeq, score 80 or more (29):
XM_015284690 XM_415453 XM_015284689 XM_015284688 XM_015279754 XM_015293204 XM_015277319 XM_015286163 XM_015287722 XM_015285890 XM_004945080 XM_015292241 XM_015292237 XM_015299628 XM_015276514 XM_015292238 XM_015288725 XM_015284275 XM_015292240 XM_004939343 XM_015286457 NM_001012921 XM_015292235 XM_015277561 XM_004937987
XM_015285889 XM_004935601 XM_015284687 XM_015275702

microRNA: gga-miR-2184b-3p
